Organism: Mus musculus
Source: Alliance of Genome Resources curated wild-type expression
Aspect: anatomical structure

Genes expressed here (6):
- Scgb3a2 (secretoglobin, family 3A, member 2): (TS28, RNA in situ) PMID:12406855
- Scgb1a1 (secretoglobin, family 1A, member 1): (TS28, immunohistochemistry) PMID:21681751
- Foxj1 (forkhead box J1): (TS28, immunohistochemistry) PMID:21681751
- Scgb3a1 (secretoglobin, family 3A, member 1): (TS28, RNA in situ) PMID:12406855
- Muc5ac (mucin 5, subtypes A and C, tracheobronchial/gastric): (TS28, immunohistochemistry) PMID:21681751
- Ackr4 (atypical chemokine receptor 4): (TS28, knock-in reporter)

Structure: trachea submucosa
Identifier: EMAPA:35879
Parent terms: is a trachea non-cartilage connective tissue
